# INTS4

Organism: Homo sapiens
Source: miEAA, NPInter mature

microRNAs (21):
- hsa-miR-323a-3p
- hsa-miR-129-5p
- hsa-miR-4319
- hsa-miR-543
- hsa-miR-125a-3p
- hsa-miR-1271-3p
- hsa-miR-326
- hsa-miR-760
- hsa-miR-211-3p
- hsa-miR-494-3p
- hsa-miR-188-3p
- hsa-miR-330-3p
- hsa-miR-361-3p
- hsa-miR-9-5p
- hsa-miR-125b-5p
- hsa-miR-204-3p
- hsa-miR-3666
- hsa-miR-6866-3p
- hsa-miR-455-3p
- hsa-miR-129-2-3p
- hsa-miR-130b-3p
